# ZFHX3 (zinc finger homeobox 3)

Organism: Homo sapiens
Source: ChEA3 tissue library, liver
Content: genes co-expressed with the factor in samples of this tissue

Co-expressed genes (299):
STUM SKOR2 POU3F2 NOVA2 FOXB2 POU3F3 FEZF2 SP8 HMGB3 TAS2R41 ZIC5 RP11-424I3.1 TSPAN7 RPL18AP14 ANKRD30BL KRT19P4 HS3ST4 CR848007.5 RP11-703P11.1 NPAS3 CPEB2 OR13C4 FOXF2 TUBBP10 GSG1L
NPM1P11 OR13C1P RP3-377O6.2 HIGD1AP6 RNFT1P2 RP4-808O4.2 REPS2 NMNAT1P1 CXXC4 CTD-2265D6.2 ERVW-1 ELOA3DP NCAM2 NKX2-3 AC104772.1 HOXC12 RP11-427P5.2 CH17-472G23.4 RP11-404G16.2 RP4-631H13.5 AC006994.1 RP11-459O16.7 ADRA1A BRWD1P2 TSHR
RP11-118B18.3 RTTN RP11-511B23.4 ANKRD20A7P CUL3 RP11-312P21.2 HNRNPA1P29 RPL7AP15 OR13C3 MEX3D MTND4P19 CTD-2553L13.7 TRAJ58 RP11-407P18.1 AC006499.1 PSD3 FNIP2 CHCHD2P5 LPA PIK3C2G AL133247.3 OR13C9 RP11-268G12.2 KCNT2 MAP1LC3BP1
RP11-299A16.1 SLCO1B7 AC009541.1 RP11-272L13.2 MRPL57P6 SOX5 RASGEF1C THUMPD3P1 RPSAP72 AC104651.3 GPM6BP1 GPM6BP2 RP11-214O14.1 TENM2 SERBP1P6 RP11-420B22.2 TYRO3P PIK3R1 MTCYBP23 RP1-209B9.2 GAPDHP16 GCNT1P3 PPP1R11P2 RP3-419C19.2 PPP1R14BP5
PALM2AKAP2 AR ONECUT2 POLR2CP1 THAP12P7 PTPN2P2 RP11-275N1.3 CCNB1IP1P1 SNX18P5 RP11-959F10.6 RP1-92C4.1 YBX1P3 KLF15 EFCAB3 NDUFA8P1 KRT17P8 VTA1P2 RP11-183E9.2 B4GALNT2 RP11-496B10.1 AC022819.1 PKP4P1 EXOC3 PDE4DIP QRSL1P1
AC006499.4 NFIA SPATA31G1 ST8SIA3 RP11-925D8.1 SF3A3P1 SIK3 RP11-403E24.1 RP11-673D15.9 RP11-472F19.1 RP11-317M22.1 TIGD1 LDLRAD4 OR10AC1 INVS ITPR2 IGSF5 HMGB3P9 ARL2BPP8 ACNATP RP11-702L6.1 FNDC9 CHRM5 RP1-95L4.2 C11orf42
CTD-3116E22.6 SHOC1 RP11-925D8.3 CR769776.3 LRRTM3 NPHP3-ACAD11 ZNF471 KIAA0825 RP11-297K7.1 AKR1C5P RPL17P25 COX6B1P4 PHLDB2 LLNLF-18A12.1 RP1-145M24.1 ATP8A2P2 MEGF11 POU5F1P5 ARHGEF26 SNRPCP15 DUTP1 CTC-287O8.1 RPL12P36 PURA FOXO1
NEK10 RP11-484L7.2 ZNF780A RNF152 DNAJC19P1 TRAJ24 RP11-439E19.6 TRPM7 PGAP1 UNC80 NIP7P3 RP11-176H8.1 RP11-397K18.1 REDIC1 FABP5P15 CAPS2 AC002127.2 HMGB3P21 APBA1 ATXN1 NR3C2 RP11-17E4.1 TAS2R3 CTD-2197M16.1 LPAL2
SRD5A1 NKAIN3 OR5AN1 FYTTD1P1 NANOGP4 AC003989.4 GXYLT1P5 SLC22A25 RP11-373N22.4 AC096949.1 NBEAL1 RP1-76C18.1 IL1RAP ZBTB20 TPRG1 MON2 MYCBP2 MESTP1 ATP1B1P1 SNRPGP4 FRRS1 AC004022.8 FBXO15 RPS4XP18 STK33
RP4-682C21.2 CTD-2266L18.1 RP11-289A15.1 RYKP1 HECW2 AP002962.1 HSPE1P11 SYNE1 CUX2 ERVFRD-1 LAP3P1 BIRC6 CICP3 RP11-767N6.2 COL25A1 ESPNP RP11-647O20.1 RP4-655L22.5 PDZD8 MOGAT1 CTD-2024I7.1 EIF2S2P2 RP11-106E7.1 SLC1A2 CLDN20
RP11-666F17.2 RP11-557J10.3 RPL7L1P10 DISP2 KLF12 METTL25 TBC1D32 RALGAPA2 CDC42EP3P1 UBR3 VPS13D RP11-631M21.7 DPYD KATNBL1P5 KANSL1L TMCC1P1 SCGB2B2 RMND5A FAM151B PRKAG3 CTD-2275D10.2 CTD-2560C21.1 ANKAR PGBD2 RP5-836E8.1
ADAM32 MTND5P32 RP11-580P21.1 C12orf60 AC007679.4 HIGD1AP15 PGAM1P4 RP11-453N18.1 RPL7P46 NBPF12 MSH3 SLC10A5 CFAP57 RP11-15J10.8 RP11-809N8.6 BMP2KL SEC63P1 PRELID1P3 RP1-85D24.4 HMCN1 CTD-2014N11.3 ALG11 ZBTB41 ZNF407
